Gene set: pabpc1
Species: Homo sapiens
Database: Harmonizome dataset GeneRIF Biological Term Annotations
Description: poly(A) binding protein, cytoplasmic 1. This gene encodes a poly(A) binding protein. The protein shuttles between the nucleus and cytoplasm and binds to the 3' poly(A) tail of eukaryotic messenger RNAs via RNA-recognition motifs. The binding of this protein to poly(A) promotes ribosome recruitment and translation initiation; it is also required for poly(A) shortening which is the first step in mRNA decay. The gene is part of a small gene family including three protein-coding genes and several pseudogenes.[provided by RefSeq, Aug 2010] (NCBI Entrez Gene Database, 26986)
Set type: biological term
Association: gene-biological term associations from literature-supported statements describing functions of genes
Measurement: association by literature curation

Genes (9):
MAEL, EIF4G1, CNOT8, ZC3H7B, HBS1L, TNRC6C, TOB1, PABPC1, GSPT1
